Transcription factor: ZNF134 (zinc finger protein 134)
Species: Homo sapiens
Database: ChEA3 tissue library, fibroblast
Content: genes co-expressed with the factor in samples of this tissue

Co-expressed genes (300):
ESRP1, NR6A1, TET1, STRBP, CHD7, HLA-DPB2, INPP5F, LIN28B, ZNF462, RP5-1155K23.4, DGKK, POU2F1, FNBP1L, LEMD1, HLA-DPA3, AIF1, B3GALT5, KDM6A, WNK3, NKAIN1, PROM1, USP44, RP11-520B13.8, ALMS1, LRBA,
TRIM24, NSD1, TDRP, NANOG, TRIM71, RP11-255H23.2, GABRB3, PHB1P2, RP11-78F17.3, CCND2, RASL11B, CRIPTO, ADD2, H1-6, RFX7, BPTF, L1TD1, OR13K1P, GABRP, VWDE, FAR2P2, FAM169A, JARID2, PRKX, DDX18,
ZNF589, CECR2, TOX3, RAB25, PLCH1, PAK1, ADAM22, SEPTIN3, KDM1A, TCEAL2, RBPMS2, SMIM24, TTC9, PHF21B, GRID2, PREX2, IGF2BP1, NELL2, GRK3, ZNF649, FUBP1, ACVR2B, SMARCC1, PROKR1, KDM5B,
SYT2, ZNF532, SEPHS1, EIF4EBP2, JMJD1C, RBM12, BNIP3P22, AK4, MAL2, ZBTB39, NLK, TAS2R6P, FXR1, SLC7A3, PHLPP1, SYT6, AIF1L, EPB41L4B, CNOT1, CKMT1A, TESMIN, RYR2, ANAPC1, SALL4, VN1R51P,
PAICS, PHC1P1, KLKB1, USP9X, DUSP16, GABRQ, JPH1, FABP6, CBL, LRRN1, RP3-425C14.7, WFDC6, SUMO2P2, CTC-260E6.7, SPRY4, ABCF2P2, RP11-420K14.3, AFDN, HTR7, FGFR2, RP11-138C24.2, ADGRV1, CLCP1, BEX2, F11R,
VRTN, SNRPN, PROSER1, SALL2, CAMKV, MRPS18AP1, AC109631.1, MYEF2, ZFP42, ZNF93, MBTD1, CRIP3, SORL1, TJP1, P2RY1, MYO5C, RP11-927P21.12, KLHL4, HCN4, MROH3P, TNIK, HSD17B4, TUNAR, PRDM14, ACACA,
LIN28A, FGFBP3, SEMA6A, ATP6V0E1P3, CGNL1, LCK, MTRNR2L8, RP11-313J2.1, ENTREP1, COBL, CXADR, PIM2, PTPRZ1, PHC1, EMX1, C13orf42, ATF7IP, NDUFB8P1, KDF1, AC012512.1, CUX2, ZNF728, HSD11B2, HMGB1P23, MTCO3P35,
FHDC1, CHST4, FHIP1A, EPCAM, EPHX3, HMGB3, RP11-255A11.4, XKR7, BEND3, NASP, CCDC88C, CBX5, MDN1, ADCY2, GRHL2, RP11-15H20.8, CALB1, SINHCAF, PCDH11X, ARFGEF3, IL17RD, GRPR, HOMER1, GRIP1, GPR19,
TERF1, ZNF732, VANGL2, TC2N, ZDHHC22, RAB39A, OR5AW1P, MED12L, CALN1, KLHL23, LRRC8B, RP5-862P8.2, RP11-185O21.1, FAT3, PHF3, RP11-365D9.1, ZNF525, ZMYM2, SLC16A9, AC010975.2, AIG1P1, ZNF398, RMND5A, TAS2R3, TMEM132B,
DCP2, PDE7A, CCNJL, ZNF850, PPM1H, TEX15, DICER1, ZNF423, MYSM1, RCC2, SLC2A3P1, LAPTM4B, PSPC1, EP300, CKMT1B, NLN, PROK2, HOOK1, ARID3B, ZNF678, MYCN, LARS1, BNIP3P39, KB-1907C4.2, G3BP2,
JADE1, CDS1, B4GALT6, H1-1, CACNA1B, ZNF195, CDYL, UBR5, GCNT2, TICRR, CCDC141, TBX22, HNRNPC, EPB41, PRKCQ, ANOS1, PRR14L, VASH2, UNC13A, GGA2, GLDC, ZNF121, RESF1, PRSS45P, PCDHAC1,
AC018641.7, ADGRL2, CD24, STOX2, UGT3A2, TMEM125, PLA2G3, FIGN, DNAJA1P6, RPS15A, IGF2BP3, CLASP1, DENND1C, SBK1, IQGAP2, MEX3A, LINGO1, KIF21A, CHD8, AP000563.2, BEND4, ADNP2, RAPGEF5, MAP7, WFDC2
